Organism: Homo sapiens
Source: Harmonizome dataset GO Biological Process Annotations 2023
Set type: biological process
Association: gene-biological process associations from curated gene annotations
Measurement: association by literature curation

Genes (14):
MBTPS1, PSENEN, ADAM9, APH1B, APH1A, NCSTN, SPPL2A, SPPL2C, MMP7, MBTPS2, SPPL2B, RHBDD1, TGFB1, HM13

Gene set: membrane protein intracellular domain proteolysis
The proteolytic cleavage of a transmembrane protein leading to the release of an intracellular domain. (Gene Ontology, GO_0031293)
Link: http://amigo.geneontology.org/amigo/term/GO_0031293
